Organism: Mus musculus
Source: miEAA, GO Annotations indirect mature

microRNAs (11):
- mmu-miR-136-5p
- mmu-miR-384-3p
- mmu-let-7b-5p
- mmu-miR-3072-3p
- mmu-miR-674-5p
- mmu-miR-221-3p
- mmu-miR-3473d
- mmu-miR-124-3p
- mmu-miR-210-5p
- mmu-miR-712-5p
- mmu-miR-343

microRNA set: negative regulation of mitochondrial membrane permeability involved in apoptotic process (GO:1902109)
